Set: GOMF_RETINAL_BINDING
Species: Homo sapiens
Database: MSigDB 2026.2.Hs, GO molecular function
Description: retinal binding
Exact source: GO:0016918

Members (11):
- ABCA4 (ATP binding cassette subfamily A member 4)
- ADH4 (alcohol dehydrogenase 4 (class II), pi polypeptide)
- ALDH1A2 (aldehyde dehydrogenase 1 family member A2)
- CYP27C1 (cytochrome P450 family 27 subfamily C member 1)
- CYP2W1 (cytochrome P450 family 2 subfamily W member 1)
- OPN3 (opsin 3)
- OPN4 (opsin 4)
- OPN5 (opsin 5)
- RGR (retinal G protein coupled receptor)
- RHO (rhodopsin)
- RLBP1 (retinaldehyde binding protein 1)
